Organism: Homo sapiens
Source: Harmonizome dataset Pathway Commons Protein-Protein Interactions
Set type: interacting protein
Association: protein-protein associations from low-throughput or high-throughput protein-protein interaction data
Measurement: association by data aggregation

Genes (687):
AAAS, ACIN1, ACTA2, ACTB, ACTBL2, AFF4, AGO1, AGO2, AGO3, AHCTF1, AHCY, AIFM1, AKAP17A, ALB, ALDH1B1, ALDH3A2, ALYREF, AMPD1, ANAPC1, ANAPC2, ANAPC5, AP2A1, AP2B1, AP3B1, AP3D1,
AP3M1, AP3S1, APOBEC3B, AQR, ARMC8, ATAD3A, ATG3, ATG4A, ATG4B, ATG7, ATP1A1, ATP5F1A, ATP5F1B, BAG2, BAG4, BCAS2, BCLAF1, BEND5, BMI1, BUB3, C18orf32, C1orf35, C1QBP, CACTIN, CAD,
CADM1, CAND1, CASC3, CCDC9, CCNC, CCNL2, CCT2, CCT4, CCT5, CCT6A, CCT7, CCT8, CDC23, CDC40, CDC5L, CDK11A, CDK11B, CDK19, CDK8, CFL1, CHD9, CHERP, CHTOP, CIZ1, CKB,
CLINT1, CLNS1A, CLTC, CLTCL1, CMSS1, COPB1, COPS5, COXFA4, CPSF2, CPSF6, CRNKL1, CSNK2A1, CSNK2A2, CSNK2B, CSTB, CTPS1, CUL1, CUL2, CUL3, CWC15, CWC22, CWC27, CYP2C8, DAP3, DARS1,
DAZAP1, DCAF1, DDB1, DDX1, DDX17, DDX20, DDX21, DDX23, DDX24, DDX31, DDX39A, DDX39B, DDX3X, DDX41, DDX5, DDX50, DDX52, DENND3, DGAT2L7P, DHX15, DHX38, DHX8, DHX9, DKC1, DLAT,
DLD, DNAJA1, DNAJC10, DNAJC7, DNALI1, DNM2, DOCK7, DPY30, DSP, DST, DVL2, DYNC1H1, DYNLL1, E2F1, EEF1A1, EEF1A2, EEF1G, EEF2, EFTUD2, EIF2B2, EIF2B4, EIF4A1, EIF4A3, EIF5A, EIF5A2,
ELAVL1, ELL2, ENO2, ENY2, EPB41L1, EPB41L2, EPB41L3, EPRS1, ERH, EWSR1, EXOSC2, F8, FASN, FBL, FGD2, FIP1L1, FLG2, FLNC, FMR1, FOXK1, FOXK2, FUS, FYCO1, FYTTD1, GABARAP,
GABARAPL2, GAPDH, GART, GCN1, GEMIN2, GEMIN4, GEMIN5, GFAP, GID8, GMDS, GMPS, GNL3, GPATCH8, GRB2, GRWD1, GSTP1, H1-2, H2AC1, H2AC7, H2BC21, H2BC7, H3-4, H4C6, HACD3, HADHA,
HADHB, HCFC1, HDAC6, HNRNPA0, HNRNPA1, HNRNPA2B1, HNRNPA3, HNRNPAB, HNRNPC, HNRNPCL1, HNRNPD, HNRNPDL, HNRNPF, HNRNPH1, HNRNPH2, HNRNPH3, HNRNPK, HNRNPL, HNRNPM, HNRNPR, HNRNPU, HNRNPUL1, HNRNPUL2, HOXD4, HSP90AA1,
HSP90AB1, HSP90AB2P, HSPA12A, HSPA1B, HSPA1L, HSPA4, HSPA4L, HSPA5, HSPA6, HSPA7, HSPA8, HSPA9, HSPB1, HSPD1, HSPH1, HTRA2, IGF2BP1, ILF2, ILF3, IPO4, IQCB1, IQGAP2, IQSEC1, IRS4, KANK1,
KEAP1, KHDRBS1, KHK, KHSRP, KLHL12, KPNA2, KRT1, KRT10, KRT13, KRT14, KRT16, KRT2, KRT24, KRT27, KRT5, KRT71, KRT75, KRT9, KYAT3, LGALS3BP, LMNA, LRRC47, LTV1, LUC7L, LUC7L2,
LUC7L3, LYAR, MAGOH, MAGOHB, MAP1A, MAP1B, MAP1LC3A, MAP1S, MAP4, MAP7D1, MARS1, MAT2A, MATR3, MAX, MCCC2, MCM3, MDH2, MED1, MED10, MED11, MED12, MED13, MED13L, MED14, MED15,
MED16, MED17, MED18, MED19, MED20, MED21, MED22, MED23, MED24, MED25, MED26, MED27, MED28, MED29, MED30, MED31, MED4, MED6, MED7, MED8, MED9, MIF, MKLN1, MLLT3, MOV10,
MRPS11, MRPS14, MRPS22, MSH6, MTAP, MTHFD1, MTHFD1L, MTREX, MYBBP1A, MYC, MYCBP2, MYO18A, MYO1B, NAF1, NAP1L1, NCBP1, NCOA5, NEK1, NFKB1, NFKBIL1, NIPSNAP1, NIPSNAP2, NKAP, NKTR, NME1,
NOC4L, NOL8, NOLC1, NONO, NOP56, NOP58, NPM1, NRDE2, NRF1, NSMAF, NUCLEOLIN, NUDT21, NUMA1, NUP107, NUP133, NUP153, NUP155, NUP160, NUP188, NUP205, NUP210, NUP214, NUP35, NUP37, NUP42,
NUP43, NUP50, NUP54, NUP58, NUP62, NUP85, NUP88, NUP93, NUP98, NXF1, OAT, PABPC1, PCBP3, PCMT1, PCNA, PDCD6, PDCD6IP, PDIA6, PDXK, PEF1, PFDN1, PGAM5, PHGDH, PIN1, PIP4K2A,
PIP4K2B, PIP4K2C, PKM, PLA2G12A, PLOD1, PLOD3, PLRG1, PNN, POFUT2, POLDIP3, POLR2A, POLR2B, POLR2C, POLR2D, POLR2E, POLR2F, POLR2G, POLR2H, POLR2I, POLR2J, POLR2L, POM121, PPA1, PPIA, PPIE,
PPIG, PPP1CC, PRDX1, PRDX2, PRDX3, PRDX6, PRKAR2A, PRKCI, PRKDC, PRMT1, PRMT5, PRP4K, PRPF19, PRPF3, PRPF38A, PRPF38B, PRPF39, PRPF4, PRPF40A, PRPF6, PRPF8, PSMB5, PSME3, PTBP1, PUF60,
PURA, PYM1, RAE1, RALY, RANBP10, RANBP2, RANBP9, RANGAP1, RARS1, RASSF1, RASSF5, RBBP6, RBFA, RBM12B, RBM14, RBM15, RBM15B, RBM22, RBM25, RBM3, RBM39, RBM42, RBM8A, RBMX, RBMXL2,
RCBTB1, RCC2, RNF2, RPAP2, RPL10, RPL11, RPL13, RPL13A, RPL14, RPL15, RPL17, RPL18, RPL18A, RPL19, RPL21, RPL24, RPL26, RPL26L1, RPL28, RPL3, RPL31, RPL38, RPL4, RPL5, RPL6,
RPL7, RPL7A, RPL8, RPLP0, RPLP1, RPLP2, RPS11, RPS13, RPS14, RPS15, RPS16, RPS17, RPS2, RPS20, RPS24, RPS3, RPS4X, RPS6, RPS8, RPS9, RRP1, RSL1D1, RTCB, RUVBL1, RUVBL2,
S100A9, SAFB, SAFB2, SAMHD1, SAP18, SART1, SART3, SCAF1, SCML1, SCOC, SDHA, SEC23A, SEC24B, SEC61A1, SEH1L, SERBP1, SET, SETD1A, SF3A1, SF3A2, SF3B1, SF3B2, SF3B3, SFPQ, SFSWAP,
SLC25A13, SLC25A3, SLC25A5, SLC25A6, SMARCC2, SMC4, SMG5, SMN2, SMU1, SNIP1, SNRNP200, SNRNP40, SNRNP70, SNRPA, SNRPB, SNRPB2, SNRPC, SNRPD1, SNRPD3, SNRPE, SNRPG, SNU13, SNW1, SNX9, SON,
SPTAN1, SPTBN1, SQSTM1, SREK1, SRP54, SRP9, SRPK1, SRPK2, SRPX, SRRM1, SRRM2, SRRT, SRSF1, SRSF10, SRSF11, SRSF12, SRSF2, SRSF3, SRSF4, SRSF6, SRSF7, SRSF8, SRSF9, SSBP1, SSR4,
STK3, STK4, STRAP, STRBP, SUZ12, SYNCRIP, TADA2A, TAF1, TAF15, TAF2, TARDBP, TCOF1, TCP1, TECR, TFG, THOC6, THRAP3, TIA1, TIAL1, TIMM50, TMEM160, TMPO, TNRC6B, TPR, TRA2A,
TRA2B, TRAP1, TRIM21, TRIM28, TRIM41, TTN, TUBA1B, TUBA1C, TUBA3C, TUBA4A, TUBB, TUBB1, TUBB2A, TUBB4B, TUFM, TXN, U2AF1, U2AF2, U2SURP, UBA52, UBC, UBE2L3, UBQLN4, UBR5, UBTF,
UPF1, UPF2, UPF3A, UPF3B, USP7, VANGL1, VIM, WDR26, WDR33, WDR77, XAB2, XRN2, YAE1, YBX1, YBX3, YLPM1, YTHDC1, YWHAB, YWHAE, YWHAG, YWHAH, YWHAQ, YWHAZ, ZBTB9, ZC3H11A,
ZC3H13, ZC3H14, ZC3H18, ZCCHC10, ZCCHC8, ZFP91, ZFR, ZNF281, ZNF326, ZNF490, ZNF638, ZRANB2

Set: RNPS1
RNA binding protein S1, serine-rich domain. This gene encodes a protein that is part of a post-splicing multiprotein complex involved in both mRNA nuclear export and mRNA surveillance. mRNA surveillance detects exported mRNAs with truncated open reading frames and initiates nonsense-mediated mRNA decay (NMD). When translation ends upstream from the last exon-exon junction, this triggers NMD to degrade mRNAs containing premature stop codons. This protein binds to the mRNA and remains bound after nuclear export, acting as a nucleocytoplasmic shuttling protein. This protein contains many serine residues. Several transcript variants encoding different isoforms have been found for this gene. [provided by RefSeq, Nov 2013] (NCBI Entrez Gene Database, 10921)
Link: http://www.ncbi.nlm.nih.gov/gene/10921
